# autosomal dominant nonsyndromic hearing loss 41

Organism: Homo sapiens
Source: GenCC gene-disease validity submissions

Genes (1):
- P2RX2 (purinergic receptor P2X 2): limited (autosomal dominant, Ambry Genetics); strong (autosomal dominant, Labcorp Genetics (formerly Invitae)) PMID:221582 PMID:23345450; strong (autosomal dominant, PanelApp Australia) PMID:23345450 PMID:24211385

Identifier: MONDO:0011994
